# positive regulation of mitotic sister chromatid segregation

Organism: Homo sapiens
Source: Gene Ontology annotations
Aspect: biological process
Evidence codes: IDA direct assay

Any process that starts or increases the frequency, rate or extent of sister chromatid segregation during mitosis.

Genes annotated directly (3):
- AURKB (aurora kinase B): involved in, IDA PMID:26829474; IDA PMID:30409912
- CDK1 (cyclin dependent kinase 1): involved in, IDA PMID:26829474
- KAT5 (lysine acetyltransferase 5): involved in, IDA PMID:26829474

Further genes annotated to more specific terms (6):
SKA3, MAD2L1BP, PRAP1, SKA1, NUMA1, MAD1L1

Identifier: GO:0062033
Parent terms: is a regulation of mitotic sister chromatid segregation; is a positive regulation of chromosome segregation; is a positive regulation of chromosome organization
Regulates: positively regulates mitotic sister chromatid segregation
Child terms with annotated genes: negative regulation of mitotic spindle assembly checkpoint signaling (5); positive regulation of mitotic spindle elongation (1)
